Phenotype: Sclerosis of skull base
Species: Homo sapiens
Database: Human Phenotype Ontology gene annotations
Description: Increased bone density of the skull base without significant changes in bony contour.
Identifier: HP:0002694
Synonyms: Dense bone of skull base; Hyperossification of skull base; Hyperostosis of skull base; Marked sclerosis of skull base; Sclerosis of cranial base; Sclerosis of the skull base
Parent terms: is a Abnormal skull base morphology; is a Increased bone mineral density
Child terms with annotated genes: Progressive sclerosis of skull base (1)

Genes with this phenotype in their diseases (16):
- ACP5 (acid phosphatase 5, tartrate resistant): Spondyloenchondrodysplasia with immune dysregulation (OMIM:607944, 1/4)
- AMER1 (APC membrane recruitment protein 1): osteopathia striata with cranial sclerosis (OMIM:300373)
- ANKH (ANKH inorganic pyrophosphate transport regulator): craniometaphyseal dysplasia, autosomal dominant (OMIM:123000, 6/6)
- DLK1 (delta like non-canonical Notch ligand 1): Kagami-Ogata syndrome due to paternal uniparental disomy of chromosome 14 (ORPHA:96334, occasional)
- FLNA (filamin A): Melnick-Needles syndrome (OMIM:309350, 1/1); Frontometaphyseal dysplasia (ORPHA:1826, frequent); otopalatodigital syndrome type 2 (OMIM:304120)
- LBR (lamin B receptor): Greenberg dysplasia (OMIM:215140, 3/4)
- MAP3K7 (mitogen-activated protein kinase kinase kinase 7): Frontometaphyseal dysplasia (ORPHA:1826, frequent)
- MEG3 (maternally expressed 3): Kagami-Ogata syndrome due to paternal uniparental disomy of chromosome 14 (ORPHA:96334, occasional)
- NOTCH3 (notch receptor 3): lateral meningocele syndrome (OMIM:130720)
- PTH1R (parathyroid hormone 1 receptor): Metaphyseal chondrodysplasia, Jansen type (ORPHA:33067, frequent)
- RTL1 (retrotransposon Gag like 1): Kagami-Ogata syndrome due to paternal uniparental disomy of chromosome 14 (ORPHA:96334, occasional)
- SETBP1 (SET binding protein 1): Schinzel-Giedion midface retraction syndrome (OMIM:269150); Schinzel-Giedion syndrome (ORPHA:798, occasional)
- SIK3 (SIK family kinase 3): spondyloepimetaphyseal dysplasia, Krakow type (OMIM:618162, 2/2)
- TGFB1 (transforming growth factor beta 1): Camurati-Engelmann disease (OMIM:131300)
- TMEM53 (transmembrane protein 53): craniotubular dysplasia, Ikegawa type (OMIM:619727, 4/5)
- TNFRSF11A (TNF receptor superfamily member 11a): Paget disease of bone 2, early-onset (OMIM:602080, 1/1)

Further genes annotated to more specific terms (1):
- PTDSS1 (phosphatidylserine synthase 1)
